# smarcd3

Organism: Homo sapiens
Source: Harmonizome dataset GeneRIF Biological Term Annotations
Set type: biological term
Association: gene-biological term associations from literature-supported statements describing functions of genes
Measurement: association by literature curation

SWI/SNF related, matrix associated, actin dependent regulator of chromatin, subfamily d, member 3. The protein encoded by this gene is a member of the SWI/SNF family of proteins, whose members display helicase and ATPase activities and which are thought to regulate transcription of certain genes by altering the chromatin structure around those genes. The encoded protein is part of the large ATP-dependent chromatin remodeling complex SNF/SWI and has sequence similarity to the yeast Swp73 protein. Multiple alternatively spliced transcript variants have been found for this gene, but the biological validity of some variants has not been determined. [provided by RefSeq, Jul 2008] (NCBI Entrez Gene Database, 6604)

Genes (7):
- BCL6 (BCL6 transcription repressor)
- MITF (melanocyte inducing transcription factor)
- MYC (MYC proto-oncogene, bHLH transcription factor)
- SMARCD3 (SWI/SNF related BAF chromatin remodeling complex subunit D3)
- TBXT (T-box transcription factor T)
- TP63 (tumor protein p63)
- WNT5A (Wnt family member 5A)
